Organism: Canis lupus familiaris
Source: Gene Ontology annotations
Aspect: molecular function
Evidence codes: IBA biological aspect of ancestor; IEA electronic annotation

Genes annotated directly (4):
- TNNI2: enables, IBA
- TNNI3: enables, IBA
- TNNT2: enables, IBA; IEA
- TNNT3: enables, IBA; IEA

GO term: troponin C binding
Binding to troponin C, the calcium-binding subunit of the troponin complex.
Identifier: GO:0030172
Parent terms: is a cytoskeletal protein binding
